Organism: Danio rerio
Source: Gene Ontology annotations
Aspect: molecular function
Further genes annotated only to more specific terms: 332
Evidence codes: IBA biological aspect of ancestor; IDA direct assay; IEA electronic annotation; ISS sequence or structural similarity

Genes annotated directly (6):
- iyd (iodotyrosine deiodinase): enables, IEA; IBA
- glrx2 (glutaredoxin 2): enables, IDA PMID:22139372
- zgc:92275 (zgc:92275): enables, IEA; IBA
- ndor1: enables, IEA; IBA
- mical2b (microtubule associated monooxygenase, calponin and LIM domain containing 2b): enables, ISS
- adi1 (acireductone dioxygenase 1): enables, IEA; ISS

Genes annotated directly: enables, IEA (120):
adh5l, adh8b, ahnak, aifm1, aifm2, aifm3, aifm4, aifm5, akr1a1a, akr1a1b, aldh16a1, aldh18a1, aldh1l2, aldh3a1, aldh3a2a, aldh3a2b, aldh3b4, aldh4a1, aldh5a1, aldh7a1, aldh8a1, aldh9a1a.1, aldh9a1a.2, aldh9a1b, alox5a,
alox5b.1, alox5b.2, aspdh, bbox1, cfap61, cryz, cryzl1, cyb561, cyb561a3a, cyb561a3b, cyb5r2, cyb5r4, cybrd1, dpyda, dpydb, duox, ehhadh, f8, fads2, fads6, fasn, fdxr, frrs1a, frrs1b, gfus.3,
gsr, gstk1, gstk2, hao2, hephl1a, hephl1b, il4i1, impdh1a, impdh1b, impdh2, kank1b, kdm1a, kdm1b, ldha, ldhba, ldhbb, maoa, mdh1aa, mdh1ab, mecr, mtrr, nnt, nnt2, nos1, nox4,
nox5, oxnad1, paox, paox1, pipox, porb, ppox, prdx1, ptgr1.2, ptgr2, pxdn, pycr1a, pycr1b, pyroxd1, pyroxd2, qsox1, qsox2, retsat.2, retsatl, rrm2, rrm2b, sdha, sdhb, si:ch1073-13h15.3, si:ch211-127i16.2,
si:dkey-17e16.9, smox, sord, suox, tmlhe, tp53i3, tpo, txnrd2.2, txnrd3, tyr, tyrp1a, uevld, vat1, xdh, zgc:110366, zgc:152891, zgc:153031, zgc:163022, zgc:56622, zgc:66484

Genes annotated directly: enables, IBA (18):
coq6 crdhl cygb1 cygb2 cyp51a1 heatr4 hsd11b1la hsd11b1lb hsd17b12a hsd17b12b hsd17b2 peds1a selenof selenom si:dkey-12e7.4 si:dkey-94e7.2 zgc:92161 zmp:0000001048

Shown not to apply (1):
- apex1 (apurinic/apyrimidinic endodeoxyribonuclease 1): enables, IDA PMID:18579163

GO term: oxidoreductase activity
Catalysis of an oxidation-reduction (redox) reaction, a reversible chemical reaction in which the oxidation state of an atom or atoms within a molecule is altered. One substrate acts as a hydrogen or electron donor and becomes oxidized, while the other acts as hydrogen or electron acceptor and becomes reduced.
Identifier: GO:0016491
Synonyms: redox activity
Parent terms: is a catalytic activity
Child terms with annotated genes: monooxygenase activity (83); steroid dehydrogenase activity (16); oxidoreductase activity, acting on CH-OH group of donors (78); oxidoreductase activity, acting on the CH-CH group of donors (33); oxidoreductase activity, acting on the CH-NH2 group of donors (16); oxidoreductase activity, acting on the CH-NH group of donors (23); oxidoreductase activity, acting on NAD(P)H (23); oxidoreductase activity, acting on other nitrogenous compounds as donors (7); oxidoreductase activity, acting on a sulfur group of donors (34); oxidoreductase activity, acting on a heme group of donors (6); oxidoreductase activity, acting on diphenols and related substances as donors (1); oxidoreductase activity, acting on peroxide as acceptor (24); oxidoreductase activity, acting on single donors with incorporation of molecular oxygen (20); oxidoreductase activity, acting on paired donors, with incorporation or reduction of molecular oxygen (149); oxidoreductase activity, acting on superoxide radicals as acceptor (4); oxidoreductase activity, acting on metal ions (12); oxidoreductase activity, acting on CH or CH2 groups (6); oxidoreductase activity, acting on iron-sulfur proteins as donors (2); oxidoreductase activity, acting on the aldehyde or oxo group of donors (25); oxidoreductase activity, acting on phosphorus or arsenic in donors (1); oxidoreductase activity, acting on X-H and Y-H to form an X-Y bond (3); dioxygenase activity (77); transmembrane monodehydroascorbate reductase activity (2)
